Organism: Homo sapiens
Source: ChEA3 tissue library, heart
Content: genes co-expressed with the factor in samples of this tissue

Co-expressed genes (300):
S100A11, ACTN4, TOR1A, ZDHHC9, CLIP3, MPZL1, CNN3, TPM4, ARF4, LIMK2, APMAP, TMEM214, GLMP, CDC42EP1, SCRN1, STT3A, RPN2, OCRL, TPST1, CREB3L1, S100A10, NRBF2, ZYX, DAP, GPX8,
FTSJ1, DCTD, TCTN3, ARF3, LAMP1, PRAG1, SLC35C1, KDELR1, PRAF2, LASP1, C11orf24, SLC36A1, GALNT10, COL1A1, EPS8L2, MMP14, ARPC3, SSR2, PPP1R18, DCBLD1, PLOD3, SCAMP4, COLGALT1, NECAP2, SEC24D,
SEC31A, SARS1, KDELR2, FCHSD1, TES, UBE2Z, KIF3B, SH3BGRL3, VASN, ACTN1, PDIA3, GBA1LP, PLK3, TMED3, PLS3, FKBP10, ARFIP2, EXT2, CARS1, SEC61A1, XPO6, CANT1, SHC1, GARS1, MRC2,
SPARC, TNFRSF21, POGLUT2, LRRC59, NIPA2, RAB13, RAB5C, ABHD4, CAPN2, BACE1, AP2S1, KIRREL1, MARVELD1, RUNX1, SUMF2, ZNF804A, TULP3, UCHL1, TP53, GBA1, EMP3, DPAGT1, IKBIP, TMSB10, NAGK,
RNPEP, MTMR11, FN1, IRAK1, KCTD10, BTBD19, TSHZ3, CACNB3, ANXA2, JOSD1, TRAF3, RRBP1, ACTR2, GANAB, MICAL1, CLSTN1, TM9SF1, TMED9, AP5Z1, ABCC1, DUSP14, YIPF5, S100A16, PPIB, MAPK7,
PDLIM2, NEK6, EXT1, MYDGF, PXDN, SEC61B, SLC25A43, SIGMAR1, FTL, APP, SLC31A1, CTPS1, ARHGEF34P, LDOC1, BFAR, YKT6, CTTN, SPRED3, NAGLU, SEL1L3, RAI14, ERGIC3, PLXNA3, NCSTN, TLCD3A,
GALNS, GORASP2, ANO10, SLC35B2, SLC38A12, CDKN2B, PLXNB2, LRRC8E, DEGS1, SLC39A11, B4GALT1, EFEMP2, DDOST, PLBD2, AP1S1, RIC8A, EDEM1, NDST1, TMEM14A, YARS1, VAT1, SNX33, COL1A2, LRRC42, MYL12B,
RNF121, CEMIP2, ITGB1P1, P4HB, LRP10, LGALS2, DDB2, PDIA5, PIGG, DNASE2, TBC1D20, SRPRB, CERCAM, ZFP69B, ITGB5, FGFRL1, TP53I3, PTTG1IP, ARHGDIA, ARPC4, SEC13, PLIN3, RASA3, ZDHHC16, PDLIM4,
IER3, ERGIC1, ELOVL1, CAP1, TRIP6, CNTNAP1, SCAMP2, ANTXR1, GOLGA5, SLC39A6, TPBG, ACVR1, ENC1, ITGA3, OSTC, NDEL1, LIMA1, RABIF, HHIPL1, ANXA5, SEC24A, GLB1L, PHF23, PGM3, SDC1,
TRAF5, MMP2, SLC2A10, CNN2, PDLIM7, ALG1, ACTR3, PLOD1, DZIP1, MAN1B1, AMIGO2, TMEM208, ASPHD2, FANK1, TMEM268, CYB561D1, RNF41, VAV2, CDK5, VOPP1, ZFYVE1, GSDME, BUD31, GRN, CSRP1,
MYO1D, EVA1A, SLC35B3, SLC35H1, GLT8D1, MFAP2, CTAGE4, SEC16A, SLC29A3, ACLY, CEP170B, PRRC1, SLC1A5, MINPP1, TRIM62, PI4K2A, ARMC9, ATP6AP2, GLA, ITGA5, CD276, MYO9B, TOR1B, NSF, KSR1,
PLPPR2, GPR108, SLC9D1, ISY1-RAB43, ASPHD1, SMG9, TIGAR, ADAM12, NNMT, SUSD1, TIMP2, CLPTM1L, RCN3, XPOT, SGSH, HSF2BP, PXDC1, PISD, TBC1D2, CHD3, SLC39A7, PTPRF, BLOC1S3, TWF1, EDIL3

Transcription factor: ELF4 (E74 like ETS transcription factor 4)
